Disease: Myopathy with Lactic Acidosis, Hereditary
Species: Homo sapiens
Database: Rat Genome Database disease ontology annotations
Description: Hereditary myopathy with lactic acidosis is an autosomal recessive muscular disorder characterized by childhood onset of exercise intolerance with muscle tenderness, cramping, dyspnea, and palpitations. Biochemical features include lactic acidosis and, rarely, rhabdomyolysis. It is a chronic disorder with remission and exacerbation of the muscle phenotype. yopathy with lactic acidosis, also known as Swedish type myopathy with exercise intolerance, is caused by homozygous or compound heterozygous mutation in the ISCU gene, encoding the iron-sulfur cluster scaffold protein, on chromosome 12q24. (OMIM)
Identifier: DOID:9006323
Synonyms: HEREDITARY MYOPATHY WITH LACTIC ACIDOSIS DUE TO ISCU DEFICIENCY; HML; Iron-Sulfur Cluster Deficiency Myopathy; ISCU-RELATED CONDITION; Myoglobinuria due to Abnormal Glycolysis; Myopathy with Deficiency of Iron-Sulfur Cluster Assembly Enzyme
Parent terms: is a muscular disease; is a lactic acidosis
Evidence codes: EXP inferred from experiment; IAGP association of genotype and phenotype

Genes annotated directly (1):
- ISCU (iron-sulfur cluster assembly enzyme): EXP from CTD; IAGP from OMIM; IAGP from ClinVar PMID:18296749; 3 more
